regulation of feeding behavior (GO:0060259)
Caenorhabditis elegans, WormEnrichr library GO Biological Process GeneRIF Predicted zscore

Set type: genes predicted for the term from their co-expression with genes already linked to it

Genes (200):
aat-5, abts-3, acr-19, acy-2, aex-3, aex-6, aexr-3, amt-3, arrd-17, arrd-6, atln-2, bug-1, C03H5.6, C26D10.6, C29H12.6, cab-1, cah-2, cah-6, cal-4, camt-1, cdka-1, cest-19, cha-1, cho-1, ckk-1,
ckr-2, clh-2, clip-1, cmk-1, cpna-4, cpna-5, cpx-2, daf-37, daf-5, dgk-3, dgk-5, DH11.5, dmsr-1, dmsr-5, dmsr-6, dmsr-8, dop-1, dop-2, dop-5, drn-1, dyn-1, eat-4, egl-21, egl-47, exp-2,
F10E7.9, F14B6.2, F19C6.3, F20A1.4, F20D6.8, F21D12.3, F28E10.1, F32B5.7, F54C9.7, F54E4.3, F54G2.1, F58H1.7, fbxa-152, fbxa-222, flp-1, flp-18, flp-9, fmil-1, frm-8, frpr-18, gar-1, gar-2, gbb-1, gbb-2, glb-24,
glb-25, glc-3, gnrr-4, gpa-2, gpa-3, gpa-7, gpcp-1, H01G02.3, H10E21.5, hif-1, ida-1, ilcr-1, inx-1, jip-1, jnk-1, K05F1.6, kcnl-1, kcnl-2, kcnl-4, kin-1, kvs-3, lgc-39, lgc-46, lgc-56, lite-1,
M02E1.1, M03C11.1, madd-4, marc-5, mfsd-6, mgl-3, mpz-1, nanp-1, nca-2, ncx-4, nep-11, nep-21, nep-26, nhr-1, nhr-40, nhr-88, nlp-13, nlp-14, nlp-18, nlp-55, nlp-8, npr-16, npr-18, npr-2, npr-3,
npr-7, nrsn-1, nrx-1, nssp-61, nssp-70, olrn-1, pde-1, pde-3, pde-4, pdf-1, pdfr-1, pghm-1, pitp-1, plc-1, pll-1, prhg-1, ptl-1, qui-1, R13H4.5, rab-3, rbf-1, rga-6, rgs-6, rimb-1, sbt-1,
seb-3, shw-1, sipa-1, snt-3, snt-4, sol-1, srsy-2, ssr-2, sta-1, sue-1, sul-2, syd-1, T07F12.4, T12A7.2, T13A10.2, T13H5.1, T28D6.5, tag-180, tbc-16, tbc-8, tom-1, tpa-1, trk-1, trp-2, twk-17,
twk-2, ubc-17, ubc-21, unc-1, unc-10, unc-103, unc-13, unc-17, unc-18, unc-2, unc-41, unc-43, unc-58, unc-7, unc-77, unc-79, unc-80, unc-9, VM106R.1, W05H12.1, Y53F4B.12, Y54G2A.26, ZC581.9, zig-5, ZK265.7
